Organism: Homo sapiens
Source: DisGeNET, curated associations
Class: Disease or Syndrome

Associated genes (6):
- PDHA1 (pyruvate dehydrogenase E1 subunit alpha 1): score 0.43; CTD; 1 papers
- MT-TL1 (mitochondrially encoded tRNA leucine 1 (UUA/G)): score 0.40; CTD; 1 papers
- DNM1L (dynamin 1L): score 0.40; CTD; 1 papers
- RRM2B (ribonucleotide reductase regulatory TP53 inducible subunit M2B): score 0.40; CTD; 1 papers
- PLAT (plasminogen activator, tissue type): score 0.30; CTD; 1 papers
- ATAD3A (ATPase family AAA domain containing 3A): score 0.30; GENOMICS_ENGLAND; 1 papers

Disease: Acidosis, Lactic
UMLS: C0001125
